Relations of Homo sapiens LYST in MSigDB transcription factor motif sets, through Pathway Commons

LYST has its expression controlled by FOXJ1; FOXO4; NRF1; PAX4; POU3F2; SP1; SRY; ZIC2; ZNF384.